Albumins
Homo sapiens, Harmonizome dataset dbGAP Gene-Trait Associations

disease cluster belonging to disease group metabolic (Genetic Association Database)

Set type: trait
Association: gene-trait associations curated from genetic association studies
Measurement: genetic association by data aggregation from genome-wide association and other genetic association studies

Genes (43):
CERS3, KIF3A, GMDS, MUC5B, SLC14A2, GKN1, MUC5AC, MGRN1, ART3, SERPINB8, MAN2A1, SUPT3H, ST6GALNAC3, THBS2, TNRC18, VIT, SYN3, FHIT, GNAS, ENPEP, WDR7, CSMD1, NELL1, MARCHF1, PTGFRN,
GFRA2, SERINC5, CREB3L3, SLC26A9, GRIA4, UTRN, NR2C2, PTPRN2, XPO7, SLC2A3, DAAM2, METTL22, FGD5, ABCC8, CYP7B1, LCT, LRCH1, GRID2
